Organism: Homo sapiens
Source: Alliance of Genome Resources disease annotations
Evidence codes: IAGP association of genotype and phenotype

Associated genes (1):
- VSX2 (visual system homeobox 2): implicated, IAGP

Disease: isolated microphthalmia 2
An isolated microphthalmia characterized by autosomal recessive inheritance of bilateral profound microphthalmia without associated anomalies and with normal intelligence that has material basis in homozygous mutation in the CHX10 gene on chromosome 14q24.
Identifier: DOID:0060839
Synonyms: isolated clinical anophthalmia; MCOP2
Parent terms: is a autosomal recessive disease; is a isolated microphthalmia
